# embryonic axis specification

Organism: Danio rerio
Source: FishEnrichr library Phenotype GeneRIF Predicted zscore
Set type: genes predicted for the term from their co-expression with genes already linked to it

Genes (123):
- ajuba (ajuba LIM protein)
- akap12b (A-kinase anchoring protein 12b)
- amotl2a (angiomotin like 2a)
- apela (apelin receptor early endogenous ligand)
- arf5 (ADP-ribosylation factor 5)
- asb11 (ankyrin repeat and SOCS box containing 11)
- aspm (assembly factor for spindle microtubules)
- atp2b1a (ATPase plasma membrane Ca2+ transporting 1a)
- aurka (aurora kinase A)
- bmp2b (bone morphogenetic protein 2b)
- bms1 (BMS1 ribosome biogenesis factor)
- brd2a (bromodomain containing 2a)
- caprin2 (caprin family member 2)
- ccnd1 (cyclin D1)
- cdc25b (cell division cycle 25B)
- cdc6 (cell division cycle 6 homolog (S. cerevisiae))
- cdh1 (cadherin 1, type 1, E-cadherin (epithelial))
- cdk2 (cyclin dependent kinase 2)
- cdt1 (chromatin licensing and DNA replication factor 1)
- chd7 (chromodomain helicase DNA binding protein 7)
- cnot8 (CCR4-NOT transcription complex, subunit 8)
- ctcf (CCCTC-binding factor (zinc finger protein))
- ctnna1 (catenin alpha 1)
- ctnnb2 (catenin, beta 2)
- cxcr4a (C-X-C motif chemokine receptor 4a)
- cyp11a1.1 (cytochrome P450 family 11 subfamily A member 1, tandem duplicate 1)
- cyp26a1 (cytochrome P450 family 26 subfamily A member 1)
- ddx27 (DEAD-box helicase 27)
- ddx39ab (DExD-box helicase 39Ab)
- desi2 (desumoylating isopeptidase 2)
- dhx16 (DEAH-box helicase 16)
- dkc1 (dyskerin pseudouridine synthase 1)
- dtl (denticleless E3 ubiquitin protein ligase adapter)
- dvl2 (dishevelled segment polarity protein 2)
- elavl1a (ELAV like RNA binding protein 1a)
- epb41l5 (erythrocyte membrane protein band 4.1 like 5)
- epcam (epithelial cell adhesion molecule)
- esco2 (establishment of sister chromatid cohesion N-acetyltransferase 2)
- etv4 (ETS variant transcription factor 4)
- eve1 (even-skipped-like1)
- ezh2 (enhancer of zeste 2 polycomb repressive complex 2 subunit)
- fbl (fibrillarin rRNA 2'-O-methyltransferase)
- fdx1 (ferredoxin 1)
- fgfr1a (fibroblast growth factor receptor 1a)
- flii (FLII actin remodeling protein)
- foxa3 (forkhead box A3)
- fzd7b (frizzled class receptor 7b)
- galnt3 (UDP-N-acetyl-alpha-D-galactosamine:polypeptide N-acetylgalactosaminyltransferase 3 (GalNAc-T3))
- gar1 (GAR1 ribonucleoprotein)
- gdf3 (growth differentiation factor 3)
- gna13b (G protein subunit alpha 13b)
- gpc4 (glypican 4)
- gspt1l (G1 to S phase transition 1, like)
- hcfc1a (host cell factor C1a)
- hdac1 (histone deacetylase 1)
- her5 (hairy-related 5)
- her7 (hairy and enhancer of split related-7)
- id1 (inhibitor of DNA binding 1, HLH protein)
- irag2 (inositol 1,4,5-triphosphate receptor associated 2)
- itga5 (integrin subunit alpha 5)
- lnx2b (ligand of numb-protein X 2b)
- mapk14a (mitogen-activated protein kinase 14a)
- med24 (mediator complex subunit 24)
- med27 (mediator complex subunit 27)
- metap2b (methionyl aminopeptidase 2b)
- mtrex (Mtr4 exosome RNA helicase)
- mych (myelocytomatosis oncogene homolog)
- nanog (nanog homeobox)
- ncapd2 (non-SMC condensin I complex, subunit D2)
- ncaph (non-SMC condensin I complex, subunit H)
- nipblb (NIPBL cohesin loading factor b)
- nucleolin (nucleolin multifunctional protein)
- pak4 (p21 protein (Cdc42/Rac)-activated kinase 4)
- pard6gb (par-6 family cell polarity regulator gamma b)
- plk1 (polo-like kinase 1 (Drosophila))
- pnn (pinin, desmosome associated protein)
- porcnl (porcupine O-acyltransferase like)
- pou5f3 (POU domain, class 5, transcription factor 3)
- prmt6 (protein arginine methyltransferase 6)
- pwp2h (PWP2 small subunit processome component)
- rac1a (Rac family small GTPase 1a)
- racgap1 (Rac GTPase activating protein 1)
- rarab (retinoic acid receptor, alpha b)
- rbmx (RNA binding motif protein X-linked)
- rbpja (recombination signal binding protein for immunoglobulin kappa J region a)
- ror2 (receptor tyrosine kinase-like orphan receptor 2)
- rrm2 (ribonucleotide reductase M2 polypeptide)
- ryk (receptor like tyrosine kinase)
- sae1 (SUMO1 activating enzyme subunit 1)
- sall4 (spalt-like transcription factor 4)
- sass6 (SAS-6 centriolar assembly protein)
- slc43a1a (solute carrier family 43 member 1a)
- smad5 (SMAD family member 5)
- smarca4a (SWI/SNF related BAF chromatin remodeling complex subunit ATPase 4a)
- smyd5 (SMYD family member 5)
- snai1a (snail family zinc finger 1a)
- snu13b (SNU13 homolog, small nuclear ribonucleoprotein b (U4/U6.U5))
- snw1 (SNW domain containing 1)
- sox11b (SRY-box transcription factor 11b)
- sox19b (SRY-box transcription factor 19b)
- sox3 (SRY-box transcription factor 3)
- sp1 (sp1 transcription factor)
- spns1 (SPNS lysolipid transporter 1, lysophospholipid)
- ssrp1a (structure specific recognition protein 1a)
- st14a (ST14 transmembrane serine protease matriptase a)
- stm (starmaker)
- tbp (TATA box binding protein)
- tbx16 (T-box transcription factor 16)
- tbxta (T-box transcription factor Ta)
- tdgf1 (teratocarcinoma-derived growth factor 1)
- tjp3 (tight junction protein 3)
- tmprss4a (transmembrane serine protease 4a)
- tnpo2a (transportin 2a)
- tp53 (tumor protein p53)
- ttk (ttk protein kinase)
- uhrf1 (ubiquitin-like with PHD and ring finger domains 1)
- unga (uracil DNA glycosylase a)
- vangl2 (VANGL planar cell polarity protein 2)
- vgll4l (vestigial like 4 like)
- vox (ventral homeobox)
- vrtn (vertebrae development associated)
- wdr43 (WD repeat domain 43)
- wnt11 (wingless-type MMTV integration site family, member 11)
